Compounds and their targets, DrugCentral
Organism: Naja sagittifera

acetylsalicylic acid: Acidic phospholipase A2 3 (P60045; pKd 5.2; enzyme)
